Organism: Canis lupus familiaris
Source: miRDB v6.0
Method: targets predicted by MirTarget, scored from 50 to 100; a score above 80 is most likely real

Predicted targets, score 80 to 90 (67):
- PRRT3 (proline rich transmembrane protein 3)
- ARHGAP6 (Rho GTPase activating protein 6)
- ZPBP (zona pellucida binding protein)
- IFT88 (intraflagellar transport 88)
- LAMC1 (laminin subunit gamma 1)
- YIPF4 (Yip1 domain family member 4)
- AHR (aryl hydrocarbon receptor)
- ZNF609 (zinc finger protein 609)
- SERPINB2 (serpin family B member 2)
- EVI5 (ecotropic viral integration site 5)
- SLC26A9 (solute carrier family 26 member 9)
- ANKIB1 (ankyrin repeat and IBR domain containing 1)
- PIK3CA (phosphatidylinositol-4,5-bisphosphate 3-kinase catalytic subunit alpha)
- SLCO3A1 (solute carrier organic anion transporter family member 3A1)
- PTP4A1 (protein tyrosine phosphatase 4A1)
- ADGRL2 (adhesion G protein-coupled receptor L2)
- FEM1B (fem-1 homolog B)
- TTPAL (alpha tocopherol transfer protein like)
- WDR82 (WD repeat domain 82)
- SLC22A5 (solute carrier family 22 member 5)
- ELL (elongation factor for RNA polymerase II)
- FOXO4 (forkhead box O4)
- PPP4R3A (protein phosphatase 4 regulatory subunit 3A)
- PRTG (protogenin)
- MGAT2 (alpha-1,6-mannosyl-glycoprotein 2-beta-N-acetylglucosaminyltransferase)
- TMEM198 (transmembrane protein 198)
- DNAAF9 (dynein axonemal assembly factor 9)
- DSC1 (desmocollin 1)
- RGS2 (regulator of G protein signaling 2)
- RAPGEF4 (Rap guanine nucleotide exchange factor 4)
- UNC13C (unc-13 homolog C)
- MORF4L2 (mortality factor 4 like 2)
- DCUN1D1 (defective in cullin neddylation 1 domain containing 1)
- SESN3 (sestrin 3)
- NUS1 (NUS1 dehydrodolichyl diphosphate synthase subunit)
- HOXA5 (homeobox A5)
- SOX6 (SRY-box transcription factor 6)
- ST6GALNAC3 (ST6 N-acetylgalactosaminide alpha-2,6-sialyltransferase 3)
- RASSF8 (Ras association domain family member 8)
- PURA (purine rich element binding protein A)
- GNE (glucosamine (UDP-N-acetyl)-2-epimerase/N-acetylmannosamine kinase)
- ACKR4 (atypical chemokine receptor 4)
- C25H2orf72 (chromosome 25 C2orf72 homolog)
- KDELR2 (KDEL endoplasmic reticulum protein retention receptor 2)
- HOXA9 (homeobox A9)
- KLHL7 (kelch like family member 7)
- FRMD5 (FERM domain containing 5)
- UNC5D (unc-5 netrin receptor D)
- DEPTOR (DEP domain containing MTOR interacting protein)
- BRWD3 (bromodomain and WD repeat domain containing 3)
- SPAST (spastin)
- CALCR (calcitonin receptor)
- RASGRP3 (RAS guanyl releasing protein 3)
- PHYHIPL (phytanoyl-CoA 2-hydroxylase interacting protein like)
- INO80D (INO80 complex subunit D)
- CTDSP1 (CTD small phosphatase 1)
- OXGR1 (oxoglutarate receptor 1)
- PRRX1 (paired related homeobox 1)
- STX5 (syntaxin 5)
- PRRG3 (proline rich and Gla domain 3)
- ANKLE2 (ankyrin repeat and LEM domain containing 2)
- BICC1 (BicC family RNA binding protein 1)
- OVOL1 (ovo like transcriptional repressor 1)
- MAP2K1 (mitogen-activated protein kinase kinase 1)
- CBLIF (cobalamin binding intrinsic factor)
- BNIP1 (BCL2 interacting protein 1)
- ZEB1 (zinc finger E-box binding homeobox 1)

Predicted targets, score 90 to 100 (44):
TAC1, CYRIB, SLC39A1, GBP5, B4GALNT1, MTSS1, SLF2, PRKCE, PNPLA8, PHF20L1, SLC16A9, DGKH, RALGPS1, NTN4, SH3BP5, MAP3K3, PLPPR4, TRIB3, HOOK3, C4H5orf22, HBEGF, SLC35F5, ST8SIA3, CHST10, SIN3B,
NEXMIF, VAT1L, MTOR, CDH20, ZFP36L1, MED1, TC2N, REV1, SLC1A1, CHIC1, EZR, FOXF2, ADGRB3, GCNT1, SLC9A4, LRRC7, ITPR1, PLCB4, ZBTB41

Transcript models since retired from RefSeq, score 80 or more (247):
XM_014122728, XM_014109271, XM_014119422, XM_014109626, XM_014117509, XM_005641708, XM_014117997, XM_014110984, XM_014110688, XM_014122692, XM_014107334, XM_005628336, XM_014114395, XM_014111813, XM_014118640, XM_005617580, XM_014111609, XM_014115724, XM_014119697, XM_014112814, XM_005625548, XM_005618895, XM_014117881, XM_014122696, XM_005626020,
XM_014114403, XM_005628994, XM_014107326, XM_005632016, XM_014118936, XM_005622295, XM_003435472, XM_014110982, XM_014111812, XM_005617274, XM_014116765, XM_005638181, XM_857314, XM_014110584, XM_014110050, XM_014118028, XM_014118118, XM_014107330, XM_005631305, XM_014119778, XM_014115714, XM_844298, XM_014115625, XM_014117517, XM_005621925,
XM_014114416, XM_014121072, XM_014119781, XM_005640317, XM_533554, XM_005632019, XM_014119425, XM_014114396, XM_003435650, XM_005628961, XM_005641174, XM_014120046, XM_014110689, XM_014122693, XM_014122701, XM_005641707, XM_005632018, XM_014119780, XM_014121070, XM_014113871, XM_014122682, XM_014122700, XM_014122679, XM_014114901, XM_546056,
XM_003433204, XM_005641706, XM_014114401, XM_014121460, XM_014119782, XM_005641507, XM_005628962, XM_003431781, XM_014111020, XM_005628995, XM_005634850, XM_014106321, XM_014117495, XM_005627429, XM_014118639, XM_005621922, XM_014116554, XM_547269, XM_014121069, XM_014111629, XM_005634849, XM_014109628, XM_005627039, XM_540136, XM_005633934,
XM_014121960, XM_005634272, XM_014122699, XM_005626928, XM_014114902, XM_014114407, XM_548027, XM_014108555, XM_014109496, XM_014111573, XM_014110686, XM_014108703, XM_538883, XM_014106299, XM_005617581, XM_014114397, XM_014106319, XM_851068, XM_005626927, XM_014121984, XM_014121985, XM_014122698, XM_014114893, XM_014122680, XM_846336,
XM_014114905, XM_014122697, XM_005640572, XM_005641171, XM_014114393, XM_005632017, XM_853513, XM_014119423, XM_014119421, XM_014119420, XM_014111856, XM_844926, XM_005622809, XM_005633933, XM_014106258, XM_014114402, XM_005617273, XM_014106318, XM_005641170, XM_005628534, XM_014114906, XM_005626938, XM_005627426, XM_014122686, XM_014110986,
XM_014119857, XM_014114400, XM_005627037, XM_014114405, XM_005627937, XM_014119779, XM_014111857, XM_014122691, XM_014114415, XM_014122685, XM_014106891, XM_014117512, XM_005628621, XM_014122687, XM_855641, XM_014106573, XM_014122689, XM_014106317, XM_005628657, XM_014114809, XM_014122678, XM_014114394, XM_005628505, XM_014110981, XM_014113872,
XM_014118027, XM_549199, XM_014109627, XM_003639218, XM_014122690, XM_014110988, XM_014122694, XM_005637190, XM_535407, XM_014114398, XM_005617582, XM_014110985, XM_014115622, XM_014118601, XM_547339, XM_014106300, XM_005618004, XM_848986, XM_005638180, XM_005627035, XM_005627034, XM_544689, XM_537352, XM_014114195, XM_542722,
XM_014119424, XM_014114406, XM_014112260, XM_005629486, XM_014110983, XM_014110429, XM_014119148, XM_005634032, XM_014114904, XM_014122688, XM_014115623, XM_014114993, XM_005641102, XM_014114795, XM_014111710, XM_014113873, XM_014114399, XM_005640107, XM_014112812, XM_014111168, XM_005637629, XM_014108337, XM_005615843, XM_005638154, XM_014122695,
XM_005627936, XM_005634031, XM_005622987, XM_014116603, XM_532322, XM_005615963, XM_014119419, XM_005628506, XM_014118119, XM_005641169, XM_005633698, XM_005638494, XM_005638164, XM_014111610, XM_005621919, XM_014107337, XM_005634273, XM_014110987, XM_005628533, XM_005634274, XM_014110989, XM_005626808

microRNA: cfa-miR-1271
